Organism: Mus musculus
Source: miEAA, GO Annotations indirect mature

microRNAs (12):
mmu-miR-696 mmu-miR-466i-5p mmu-miR-466d-5p mmu-miR-24-3p mmu-miR-466h-5p mmu-miR-466k mmu-miR-466f mmu-miR-466j mmu-miR-466l-5p mmu-miR-466m-5p mmu-miR-669m-5p mmu-miR-466n-5p

microRNA set: 3-sulfino-L-alanine: proton, glutamate antiporter activity (GO:0000514)
